Organism: Homo sapiens
Source: Probes & Drugs

Targets (9):
- ADRA1A (adrenoceptor alpha 1A): cellular pActivity 4.59
- CHRM1 (cholinergic receptor muscarinic 1): cellular pActivity 4.86
- HTR2B (5-hydroxytryptamine receptor 2B): biochemical pActivity 5.04
- LMNA (lamin A/C): biochemical pActivity 6.1
- SLC18A2 (solute carrier family 18 member A2): biochemical pActivity 4.6
- SLC6A2 (solute carrier family 6 member 2): biochemical pActivity 4.63
- TRPA1 (transient receptor potential cation channel subfamily A member 1): activator; biochemical pActivity 4.7; cellular pActivity 4.7
- TRPM8 (transient receptor potential cation channel subfamily M member 8): cellular pActivity 4.28
- TRPV3 (transient receptor potential cation channel subfamily V member 3): cellular pActivity 4.54

Compound: THYMOL
